hand, foot and mouth disease
Homo sapiens, Alliance of Genome Resources disease annotations

A viral infectious disease that results in infection located in skin, has material basis in Enterovirus A (Enterovirus alphacoxsackie), which are transmitted by contaminated fomites, and transmitted by contact with nose and throat secretions, saliva, blister fluid and stool of infected persons. The infection has symptom fever, has symptom poor appetite, has symptom malaise, has symptom sore throat, has symptom painful sores in the mouth, and has symptom skin rash on the palms of the hands and soles of the feet.

Identifier: DOID:10881
Synonyms: Hand, Foot, Mouth Disease; HFMD; vesicular stomatitis and exanthem
Parent terms: is a Coxsackievirus Infections; is a viral infectious disease
Evidence codes: IDA direct assay; IEP expression pattern

Associated genes (2):
- ACTB (actin beta): marker, IEP PMID:30817906
- REN (renin): implicated, IDA PMID:31638922
